Organism: Homo sapiens
Source: miEAA, miRPathDB GO Biological process mature

microRNAs (6):
hsa-let-7b-5p hsa-let-7c-5p hsa-miR-100-5p hsa-miR-425-3p hsa-miR-652-3p hsa-miR-99a-5p

microRNA set: respiratory electron transport chain
